Gene set: Primary visual area, layer 1
Species: Mus musculus (genes given as human orthologs)
Database: Harmonizome dataset Allen Brain Atlas Adult Mouse Brain Tissue Gene Expression Profiles
Set type: tissue
Association: gene-tissue associations by differential expression of gene across tissues
Measurement: gene expression by in situ hybridization

High expression (1452):
EIF2AK2 ANK3 ATG4C ABL1 GLCCI1 ATG4B GGA1 SF3B2 ADRB1 DMTN ABCB6 NAXE MRPL55 RTP4 C3orf70 RARS2 OAF EGR2 CD34 PSMC2 SPRED1 WNT9A PACSIN1 TET3 HTRA2
NR4A1 CD47 LTB PHF1 LARS1 MYRIP FIBIN CA5A NMD3 FGA TTYH3 CEBPD LMTK2 CAPZB RC3H1 STK25 PPFIA3 DUSP6 CD200R1L MAT2B TRAPPC14 KLHL41 AGGF1 MTX1 CDK9
ZDHHC8 JDP2 TMEM138 BCOR PLEKHA4 PRKACB B9D2 DDX19A RHOBTB2 CLDN23 MLIP GNAQ AKAP8L NDUFAF3 RANBP9 BKGD GDF7 UBE2M H2BC17 MCL1 CA4 EDC4 CLEC4F MRPS18C ZNF790
BAZ1A FH CHCHD5 RPP25 ETF1 MAPK4 HOXC12 HEATR3 WNT10A AKIRIN1 ASGR2 INTS13 RTL1 PTGS2 FIZ1 ARHGAP32 RIPOR1 RNASEH1 PPP2CA EIF4EBP1 DHX32 SACK1F AGXT IRS2 IL13
RAD23B SPTAN1 DSN1 METTL25B PRRC2C HOXD12 PSME3IP1 RTF1 RBM10 JSRP1 HDX ARFGEF3 GSC2 ZNF334 CACNG3 CD40 HOXB3 TTLL1 PER1 PDZRN3 PCDHB4 SLK TOE1 DUSP14 CRYBB1
SEMA3G NR4A3 HPS6 FRMD6 KLF5 WDR62 ZNF281 PPM1H RRP7A MAP9 TRA2A HDDC3 NOC4L COIL SMG7 CUEDC1 SLC46A3 TRIM54 DNASE1L1 FMR1 RAPGEF1 HPGDS FKBP1A COX20 EGLN1
ADPGK NCBP1 CNTF MERTK ZC3HAV1 ARIH2 DBN1 RNF214 CAND2 LARGE1 FADD PIM3 CILK1 DENND1C RGL1 RFLNB SYN1 CDK6 CDK10 PITX1 HMX2 DOHH RBFA CSTF1 NUSAP1
RHBDL1 MIMS2 NEIL3 DLG1 VGLL4 PSMG3 SERTAD1 YKT6 IFT38 TMOD4 HSF1 PIP4K2C GSK3B STX12 ZNF771 FBXO46 ZBED3 GPR18 KIAA1549L TMEM263 CSGALNACT1 URB1 TP53I11 SLC35D4 SPPL3
EFCAB6 GALNT7 B4GALT6 CCDC9 MRPL4 ZBTB45 WDR12 SFXN3 ST3GAL5 ZKSCAN3 CLP1 BORCS6 MTPN PSRC1 XAB2 ATP6V1G2 USP51 TTPAL RITA1 POLR3G YBX3 ABHD14A COA8 FAAP24 IL18
PIGH ZFAND5 ATOH8 DEF6 GIPC1 OR1B1 LRRC56 ICA1 GPAM COG4 GLMN DCLK1 NMI ZNF282 MAD2L2 CBFA2T2 TBC1D30 USP44 CD6 LNPK KPNA6 SH3BP2 PER2 POU3F2 CHAC2
GNL3 ARPP21 PTK2 CAMTA2 HNF1B DCTPP1 SBNO1 DYM RILPL2 SLC27A5 NOP2 PIK3R1 CDC27 LIPG TOR1AIP1 ABHD6 ZC3H10 KIF27 AGO3 DNAJB13 DCTN6 CIP2A METTL3 RIC8A JAGN1
SLC4A11 CSRNP3 NMRK2 KCNK6 TMEM45B RNASE1 ACSM3 OPTC BET1L CRNKL1 DECR2 ZDHHC16 EIF4E SSMEM1 NRN1L FBXO16 CALHM6 MARK3 ADAD1 PSMB3 CXCR6 DHRS7B NUDT5 SINHCAF SLC19A3
CLBA1 SESN2 SUMO2 PCSK1 AGMAT PHLDA2 FOXO3 SNAP29 SHC2 FBXO41 RNF4 GCK RANBP3 HYOU1 TYRP1 HOXA6 POLR3H MRPL36 NECTIN3 ERF TTLL11 HAUS7 C2CD3 PGBDF CHRM1
TNRC18 CD7 ICAM2 IL1R2 CD40LG PPIA MTARC2 AP3M2 UTP25 SDF2L1 SCN2B OVCH2 STARD3 MRPS16 CLIP1 NPBWR1 TIMM17B CPS1 MAN1A2 SH3GL2 CD8A NADK TMEM217 SGSM1 TNFRSF13B
TGFBR1 EPS8L3 OSBPL10 TPD52L2 RXRG LIN7A AMOTL2 PRRG3 LZIC RBM22 PITX3 SLAMF6 ITPRID1 ARFGAP3 RPA3 FUCA1 ACP3 APBB3 DACT2 SUSD4 GADL1 NME7 SEMA6B RAB6A RTBDN
IGFBP6 SGSM2 ARHGAP17 EHHADH TACC3 DUOXA2 GPA33 MTFR1L RASSF3 PHACTR1 UBA3 XRCC4 DIS3L2 BRSK1 CAMSAP2 CRY2 CCAR2 STEEP1 RLF LMTK3 NSD1 PPP1R37 ANG ARNT TRAM1L1
CAV2 MAPK10 DHH ZBTB24 NWD2 HTR3A IRGQ USP19 SH3PXD2B METTL6 EPS8L2 PPFIBP2 TG SLC6A18 OLFML3 FOSB MBD3 RAB17 NUDT16L1 LYRM2 NFAT5 PAK6 PRKX UBTD2 TGM4
KLHDC1 PLA2G4B SNX15 ACAP1 NR3C1 SOX9 BLVRB CTU1 PRND MSH4 NHERF4 CACNB3 CHRM3 ZNF416 BRWD3 ARL4D KNL1 SLC27A3 SEPTIN6 POMGNT1 ECT2 MRPS24 NRTN ZC3H3 TENT2
ALDH3A2 EIF4A2 RGMB SHARPIN YJU2 RBM15B ZNF382 PTPRK PLA2G2E TRIB1 DAB2IP BANP CCDC22 GPR132 SNX9 ARHGEF7 SAFB METAP2 EPHA4 GDF6 C3AR1 TFAM EXOC3L4 SERBP1 CNPPD1
PPAT ZC3H18 CFAP97 ZNF426 YPEL2 SLC1A2 RAPH1 FZR1 THNSL2 NCKAP1L NUDT17 DUSP9 CD3G LTK STX1A TAAR2 IFT20 TPI1 RPS6KA3 CDX1 WHR1 NECAP2 DDX46 U2AF2 NOB1
LOC100130301 KIAA0513 NPNT SORL1 SAP30BP REM2 ARHGAP45 SNX12 SLC14A2 KCNF1 POFUT3 GATAD2B DENND4A ZNF22 CUL9 CKMT2 CNBD2 SENP3 LDAF1 AREG GNA14 CHRM4 UBL4A ARHGAP9 RFC5
FGR GARRE1 VTI1A MEGF8 ASIC2 MAGEH1 OVOS2P ZSCAN5B CPEB2 MAP4K1 EIF3C ARID5A NCAPG TBC1D1 RASAL2 HCFC2 TIE1 LECT2 SMOX CRACR2B GADD45G MBOAT2 POLI KCNQ5 NQO1
SORCS3 TIPE1 SDR42E1 DVL2 TMEM17 GPR87 SMARCC1 GIMAP6 IL31RA SLC25A36 CACNA1D C1QTNF2 COQ9 GMEB1 SMPD1 MUC6 RGS4 RAB5A FBXW11 CD207 KCNN4 WDR26 FST SCAMP4 POP1
IFITM5 PTPN5 SLC2A3 MED30 ENC1 TPR PAF1 PABPC5 ZFP37 SKA1 BDNF GSG1L TES RAD51 LTV1 BOP1 AMDHD1 CLIC1 AP2A2 GRIA3 PPP1R14D HLTF CYP39A1 SRA1 RAB4B
NFATC4 BRIP1 BRSK2 FSTL4 NUDT12 SEC14L1 ST6GALNAC6 TTC23 IGFBPL1 GUCY1A1 CFAP119 IL1RAPL1 TAS1R1 DPF1 TOMM40 EMILIN1 YY1 RPS6KB2 TMEM68 CIC GID8 ZDHHC24 SBDS CALB1 CUL1
PPT2 CCDC59 KATNAL1 CTDSP2 LRRK1 GIPR ZNF428 KCTD16 CHP2 PHYHIP YME1L1 DCTN5 KDM6B DNAJC6 DVL1 GRHPR LAT RBKS PDE8B PIGC CTNND1 SLC2A13 LOC728763 SRSF6 C15orf40
IL12B NUDT9 CSNK1G1 ISM1 OR6A2 POGLUT1 EDEM2 QRICH1 TFPT TTC8 SPRYD7 MPIG6B ADAM20 SLC46A2 CCN1 C2CD4A CPT1B DCAF12 ADRM1 KCNB1 ST8SIA2 FGF8 ING2 LRWD1 AGAP2
DIO2 MATR3 CENPH DBT OSBPL8 SLC9A5 LUM LYSET NEDD8 SOS1 NKAP EBI3 CDK5 CLEC18B GBP4 PAPOLG CCNT1 CNOT10 PCDH10 TRAPPC12 POLDIP2 IREB2 KRT77 BBIP1 UPP1
COG3 HPCA SPATS2L B4GALT3 RBM8A AKR1C3 STARD8 TRAPPC6A BOLL SLITRK5 RASGEF1B ACAD10 XRCC1 RNF113A STK40 HAUS3 CD300E MAPK8IP1 MAFF TSC22D1 SOX18 ANKRD12 RGS13 CITED2 CFAP91
SMIM24 TIMM8B GAPVD1 RTN4RL1 NOP56 LIPN LCN12 VGF CBLB NAP1L3 PCK1 RGS14 PDXP SELENOK RHCG ASF1A ZNF560 CAMP EXOSC10 ZNF280D STOM IGSF6 YIPF3 USP4 PGK2
KCNIP3 ERCC6L2 TESK1 SETD4 HEATR5A CTRB2 HKDC1 PLD3 ARFRP1 RORB HES2 PRAG1 DPP7 RALBP1 TBPL1 HEBP2 BCL9 RNF38 PRR3 TMEM119 METTL1 VGLL3 LGALSL SEC14L3 CNTROB
TNFRSF13C BORCS5 PPP4R3B CYP26B1 GSTO2 ACTR10 LASP1 SLC36A2 GADD45A RSPO3 PABPN1L OPLAH DEPDC1 CHMP1A MRAS TAF6L FBXL19 A3GALT2 PIK3C3 MPHOSPH6 ATP5MC1 IZUMO3 RAI1 PBX2 MRPL18
FOS MRPL53 PLEKHO2 FBXL14 SETD2 PDP1 NLRP2 PDK1 SHISA5 IFRD1 OR1M1 KRT12 STARD7 SHROOM2 HSPH1 TMEM86A LRRC4C CSF3R MPST BHLHE23 THOC3 RAP2A ZMYND19 SPINT1 DNAJC28
SMAD3 ARL13B RD3 RMC1 TNMD EGR1 CBR3 ZBTB16 TRIM28 SYP PLOD2 CFAP276 TIMM44 WNK2 LRRC32 ABCE1 PWWP2A EPB41L2 MED14 THBS4 HUS1B H2AZ2 UPF3A HELZ TAF3
IRF2 CCNY SYT1 KALRN SLC39A10 SH3RF3 OIP5 INSM2 CSTF3 TAPT1 GATD1 MAB21L4 ZNF668 P3H2 AKT2 PYCR2 FBXW7 METTL9 ATAD1 DNAJB5 RRAGD KCNS2 LGI1 ASRGL1 ACBD6
ROM1 VPS36 KBTBD2 DDIT4 RBSN GAL3ST1 MFAP4 CYP46A1 SASH3 ADA TMEM250 XPA CFLAR ATG13 KCNJ6 C5orf34 MCOLN2 ITGB4 LRRC8B PRSS22 CDH12 HIC1 DDR2 SERPINF2 IFFO2
MMGT1 HPS1 IGFN1 ANXA11 SRPK2 MEI4 IDI1 MSL2 TAF5L KPNA3 DNAH5 H2BC7 THRB TLNRD1 CBX8 F13B MICAL1 COLGALT1 PADI3 MAD2L1BP CLEC11A OBP2B SPIN1 ITGB7 ZCCHC3
UPB1 CAMK1G KIAA0319 HLA-A GAPT ARHGAP15 TMEM267 NARS2 PPIL4 TAX1BP3 AIMP1 IL10 ERO1A ZNRF4 ELOVL2 PSMB8 UNC13C AGPAT1 SDC3 NSL1 CD84 WDR83 ST8SIA3 GNRHR TATDN3
ZNF655 NEMP1 ZBTB43 SLC9A9 SEH1L TCF4 IRGC PPP1R3C SLC4A10 RBM20 ACTN1 DPP8 HSPA2 ANKK1 SLC10A1 SIX6 SETD3 CWC25 ELOVL4 MPZ RPTN CA5B OSBPL11 TNFAIP2 SIM1
SLC27A1 EGR3 TNNC1 ELAPOR1 MST1R RASA3 MAGI2 DYNLRB1 COCH RIC1 LRRC8D KMT5B PCDHGC5 PCNX1 CELF3 DTWD1 GATAD2A NDEL1 CDK5RAP2 ST14 ZNF606 RHOT2 GADD45B ABCD2 CTSG
C1R PARP14 BSND NDUFA8 SLC39A8 CYP2C18 CYB5R2 PHKA2 ZNF436 HMGCL AMPD1 DLL4 ZW10 PCDHB15 KDM3A LPAR5 PROCR SPATC1 DTNB TRAM1 NEK6 MYO1F TCAF2 ZNF274 FRMD5
FGD1 RPF2 MPP2 GTF3C4 TSPAN5 PRCC ELK4 SPATA3 MARCHF5 NOTCH1 SIL1 UBA1 MRPL48 COQ10B PNRC2 MMP12 MRPL40 EIF1AD TTC19 C10orf71 RHOB DDX56 VMP1 TRAK2 SLC75A1
GHRL TBC1D22A TMEM132D BROX TNFRSF19 TNFRSF11A AP1S3 TINAGL1 ESCO2 PTPRE SENP1 NKAIN1 GGT7 TERT PCDHA6 FANCI PDS5A YWHAH GTF2H4 MPV17L OPRD1 GABBR1 STX6 PTGIS KDM7A
TMTC1 DTD2 STXBP5L FGF5 KHNYN IKZF3 MED25 GTF2F1 PIK3C2G CELA2A TMEM109 FKBP7 DOP1B VIPAS39 TRIM44 RPUSD1 CRIPT OR51F2 SPAG6 HOXD3 TRPV1 MYOG NME6 TBC1D10A SNTG1
GSTK1 SIK2 AMIGO3 RPRD1A NLRP6 PDE3B ZNF613 BNIP3L SEPTIN1 CNFN CHST9 IL1A SPRY2 TBC1D7 MANSC4 SNRNP200 ADGRA2 LPP LRRTM4 MALL CDK15 GLYCTK MORC1 P2RX3 LAMC1
ZP1 KLHL30 NEK8 SMYD1 MUC5B AIP CAMK2G CCDC63 ADAM11 CEP72 STX5 KLHL6 H2BC18 FAM110D KLF15 ORC6 TANC2 TLCD3A HABP2 DDX27 OSGEP PRR14 ST8SIA5 H2AJ TELO2
LOC101928220 MINDY3 TAL2 MED22 COX14 UBXN2B KRAS ATP6AP1 DUSP18 RASGEF1A HCAR1 VRK1 CHCT1 FAM167A ENOPH1 FBXO45 MIB1 EIF2AK3 ODAM TADA1 FXYD7 MEAF6 TMEM221 ADTRP EID2
DIAPH3 AKR1C4 OR13A1 CDKN1A SFTPA1 RHOC MYL2 OR14J1 PIK3R5 SLC25A45 UNC45A LCN10 TCOF1 LIG4 BTBD8 PXDN ZNF43 VPS52 MYBL1 GCAT FAM76A KRTCAP3 LPIN3 FBXO22 MFGE8
FARP1 SATB2 MYO1B FAM171A1 MAP3K11 SDHC GBA2 CEMIP ATG9B MYOD1 MEOX1 PCSK5 B3GAT1 NCDN PPP1R15B PIK3R6 ZNF322 DPY19L3 MADD ARHGAP10 FOSL2 PSMB4 CABP5 SMTNL1 EXOC4
RTN4 ZFAND4 SERP2 HECW2 TNR ALCAM OLFM1 RP9 PSD4 CER1 RNF145 EPHX4 SEC22A EXOC1 IL23A TEP1 TAF2 GPR84 LCN8 GLIPR1L2 SRSF11 LIMD2 NPL IL17RA MNT
TOM1L1 FOXF2 MAK16 SPEF2 GCA TAS2R13 TCEAL6 BBC3 ESM1 VPS8 NAA35 PSMD4 UBE2I TMEM178A VPS37D CARS1 COX6B1 LRIT1 KIF2C ARL4C CLK4 FAM20A BEND7 INHBA OTUB2
SRPX LOXL2 OLFM2 FBXW4 GNB5 CACNG1 C11orf52 MNX1 DUS3L ANKRD42 IL10RB CALHM2 VCPIP1 TBP FZD3 PGS1 CUL2 TMEM14A MRPL11 TBX4 ACSM5 TMBIM4 CTNND2 LINGO2 SLC8B1
LAS1L DR1 TMEM121B TIMD4 USP43 PACSIN3 DMRT2 PHF7 LPAR6 LSR CES4A LRRC2 EOGT TOMM34 RFX2 FAM20B CRY1 PREX1 FMN2 VSIG4 SBF2 KLHL28 TMEM168 DRC1 CTDSPL2
AP3B1 DMBT1 MYBPHL RAG1 SEC13 KLK7 DOT1L MAN1C1 NTN4 BICDL2 PTX3 SLC25A20 GP6 OR52B4 HOXD1 MAP6 TMEM213 GDPGP1 BCAS2 SSR4 PGAP3 NPTX2 ID2 TMUB2 DAPK2
FXYD4 HIVEP2 SFRP4 ZNF667 TIPE2 SLC52A2 CSMD1 ARID4A SLC39A11 OTUD6A ZNF180 SUDS3 SCARF1 TAF12 MAS1 PAM KDM5C GTSF1L NDUFAF8 NOL4 SFRP5 TEX26 KNSTRN ICE2 TNS3
IL20RB EEPD1 ZNF317 PRKCZ GPR34 HMX3 RXYLT1 HOXB1 MRPL3 SKAP2 RPF1 CD72 CORO1A TBC1D20 SDHAF3 HNRNPK LOC646862 PLA2G2F FERRY3 CNOT8 IMP4 MRGPRX1 MCM3AP VIP C12orf57
CBLC OR5I1 FAM117B SUSD3 PPP1R3B DHPS GRXCR1 VIRMA ABHD2 NUMBL BRF1 RNF20 SMIM7 PDZD8 ARMCX3 OPN1SW POLR3D RASL11B PIGW SOAT1 CABIN1 RPL27 HEG1 HOXD13 VPS9D1
BORCS7 KCNQ4 NSMCE2 KRT35 LACTB NRARP NAIF1 RAPGEF3 WDR45B CDC42SE1 HACD2 WDR36 NEU1 SP110 DNAI2 L3MBTL4 MARCHF4 BEST1 DPY30 TSNAX LLGL2 PTRH1 JMJD1C NAA20 CLEC12B
LUZP2 ZNF410

Low expression (175):
GGN, ETHE1, SAR1B, NBAS, COL11A1, TGDS, FBXL21P, NDUFB10, CLCA2, CNKSR3, LDHD, RBM4, GSTO1, STAMBPL1, DENND1B, CD320, CNTN2, ZBTB7C, CLDN1, ACHE, SRGAP2, TSLP, FAM185A, ESPL1, SF3A1,
ACKR5, ERBB3, MTSS2, WT1, RNF223, ECSIT, SEMA6A, PRRX1, GRAMD2B, BCL2L12, GGPS1, ATP2A2, GP1BA, CMTM5, ITPK1, PCYT2, MOSPD1, ACY3, ATRX, TXNRD3, LRRC49, DCK, GOLIM4, ECH1, FAH,
TIMP2, PDE3A, MRPS5, APOOL, PAGR1, LHFPL3, ATOX1, EVI2A, ETNK1, TMEM94, PHC3, NDUFS3, CRTC3, MMACHC, NDUFB8, HDAC3, ACSL6, TRPM2, ATP1A2, CAPRIN1, NTF4, KCNN3, VEGFB, PCMTD1, SLC33A1,
SERTAD4, CCNA2, TOP1MT, SCAND1, HPF1, ICAM1, MOK, KCTD9, SFRP2, OR4K5, SMPDL3A, GTF2I, ANAPC2, MYH4, CXCR4, PDE6H, ZC2HC1A, DERA, VPS35, TSPAN4, ALMS1, ZFP30, ATP1A4, RIT1, FAM120A,
KIDINS220, RFX7, NPC1, RSBN1L, GPR137, RNASEH2A, TMEM205, DIS3L, TSPYL4, AHCYL2, NICN1, TRADD, CDIN1, ST8SIA1, LFNG, MTCL3, SNRPN, PRUNE2, PHF3, LIMK2, GPRC5B, TYK2, MIMS1, MCTS1, UBR4,
FADS1, PPM1D, PPCDC, ABHD3, CIMAP1D, SLC8A3, MPZL1, EIF2B3, IGDCC4, PIK3R3, ANO6, ABCD3, TMEM245, ZNF276, ABCC2, ACTBL2, METTL2A, BTNL9, WNT6, NFATC2IP, MYL6, GPI, CAB39L, SMS, TATDN2,
KCNG1, SFPQ, FABP5, SERPINB1, SBNO2, CYB561D2, TUBB4A, TCTA, BZW1, EHD4, DISP2, TIMP1, GHITM, TKT, OR6K2, NFASC, PGM1, NFYC, SPMIP3, POLR3E, ADISSP, RPL18A, USP35, WSCD1, SEZ6L2
